# LINC02049

Organism: Homo sapiens
Source: Enrichr library lncHUB lncRNA Co-Expression
Set type: genes whose expression correlates most with the named gene across public RNA-seq samples
Resource: https://amp.pharm.mssm.edu/lnchub/

Genes (100):
NUDT14, ABCC1, ACTL6A, COCH, CYP4F11, OR8K1, TNNI3, NR0B1, CDC26, LRRC4, CNTN5, PEDS1, BRICD5, DNAJB11, NKX6-2, RSRC1, SRXN1, SPAST, SLC36A3, ISY1, RFC4, HMCES, PIGX, CTAG1B, ADCY10,
TRIM16L, MMACHC, NAMPT, AKR1C3, HMX1, CHAC2, OR4S1, WDR53, ARTN, SOX2, RNF217, HEY1, PTDSS1, OR5AR1, AKR1C1, ADH7, RNF7, NKX1-1, LAMTOR4, PARL, MRPL47, ALKBH6, GCLM, OR4K5, DLK2,
OR2T1, APTX, MNAT1, ATP1B3, SLC35G1, KRTAP13-3, ME1, CIMAP1D, CYP4F3, SFN, TNFRSF18, ABCA13, MPP3, TMEM117, URGCP-MRPS24, S1PR5, TOR3A, CLDN5, GPI, TXNRD1, C1QTNF12, MARK1, PSMD2, GPC1, DNLZ,
TXN, OVOL3, GCLC, C4orf17, MAFA, CFAP251, PGD, SOHLH1, MRPL28, SMIM43, WNT5A, ACKR3, SRPRB, PSMC1, ADAM23, ABCB6, ATP13A5, HBQ1, ABTB3, AKR1B10, KEAP1, MAPK11, POLR2H, PTGDS, AKR1C2
